Gene set: MFE296 ENDOMETRIUM
Species: Homo sapiens
Database: Enrichr library Cancer Cell Line Encyclopedia
Set type: genes highly expressed in a cancer cell line relative to other lines
Resource: https://portals.broadinstitute.org/ccle/home

Genes (91):
- ACTC1 (actin alpha cardiac muscle 1)
- ACTN3 (actinin alpha 3)
- ALX3 (ALX homeobox 3)
- APOBEC3F (apolipoprotein B mRNA editing enzyme catalytic subunit 3F)
- ARHGDIG (Rho GDP dissociation inhibitor gamma)
- ARL9 (ARF like GTPase 9)
- BARX1 (BARX homeobox 1)
- BCORL1 (BCL6 corepressor like 1)
- BOC (BOC cell adhesion associated, oncogene regulated)
- BRINP3 (BMP/retinoic acid inducible neural specific 3)
- CASKIN1 (CASK interacting protein 1)
- CLXN (calaxin)
- CNNM2 (cyclin and CBS domain divalent metal cation transport mediator 2)
- COL26A1 (collagen type XXVI alpha 1 chain)
- COL2A1 (collagen type II alpha 1 chain)
- CYP4X1 (cytochrome P450 family 4 subfamily X member 1)
- CYP4Z1 (cytochrome P450 family 4 subfamily Z member 1)
- DHH (desert hedgehog signaling molecule)
- DPPA2 (developmental pluripotency associated 2)
- EGFL6 (EGF like domain multiple 6)
- EMILIN3 (elastin microfibril interfacer 3)
- FAM43B (family with sequence similarity 43 member B)
- FN3K (fructosamine 3 kinase)
- FRRS1L (ferric chelate reductase 1 like)
- FRZB (frizzled related protein)
- GAL3ST3 (galactose-3-O-sulfotransferase 3)
- GFRA3 (GDNF family receptor alpha 3)
- GPR156 (G protein-coupled receptor 156)
- GSC (goosecoid homeobox)
- HS3ST3B1 (heparan sulfate-glucosamine 3-sulfotransferase 3B1)
- KCNK4 (potassium two pore domain channel subfamily K member 4)
- KCNRG (potassium channel regulator)
- KLF14 (KLF transcription factor 14)
- KLHDC10 (kelch domain containing 10)
- LINC00626 (long independently transcribed non-coding RNA 626)
- LMO4 (LIM domain only 4)
- LOC100130502
- LOC100505555 (uncharacterized LOC100505555)
- LOC100506421
- LOC100507165
- LOC100507263
- LOC100507594
- LOC152586
- LOC284998
- LOC388948
- LTK (leukocyte receptor tyrosine kinase)
- M1AP (meiosis 1 associated protein)
- MGC12916 (uncharacterized protein MGC12916)
- MSX2 (msh homeobox 2)
- MT1M (metallothionein 1M)
- NACAD (NAC alpha domain containing)
- NLGN3 (neuroligin 3)
- OPRK1 (opioid receptor kappa 1)
- OTX2 (orthodenticle homeobox 2)
- PACSIN1 (protein kinase C and casein kinase substrate in neurons 1)
- PALM3 (paralemmin 3)
- PCDHB8 (protocadherin beta 8)
- PDGFRL (platelet derived growth factor receptor like)
- PGP (phosphoglycolate phosphatase)
- PHYHD1 (phytanoyl-CoA dioxygenase domain containing 1)
- PIANP (PILR alpha associated neural protein)
- PLA2G3 (phospholipase A2 group III)
- POU3F3 (POU class 3 homeobox 3)
- PRPH2 (peripherin 2)
- PXDNL (peroxidasin like)
- RAB42 (RAB42, member RAS oncogene family)
- RAMP2 (receptor activity modifying protein 2)
- RGS11 (regulator of G protein signaling 11)
- S1PR5 (sphingosine-1-phosphate receptor 5)
- SALL4 (spalt like transcription factor 4)
- SCN2B (sodium voltage-gated channel beta subunit 2)
- SCN4B (sodium voltage-gated channel beta subunit 4)
- SCUBE2 (signal peptide, CUB domain and EGF like domain containing 2)
- SEC14L4 (SEC14 like lipid binding 4)
- SKIDA1 (SKI/DACH domain containing 1)
- SLC25A12 (solute carrier family 25 member 12)
- SLC25A18 (solute carrier family 25 member 18)
- SLC27A6 (solute carrier family 27 member 6)
- SP8 (Sp8 transcription factor)
- TAF7L (TATA-box binding protein associated factor 7 like)
- TBX5 (T-box transcription factor 5)
- TFAP2E (transcription factor AP-2 epsilon)
- TMEM35A (transmembrane protein 35A)
- TMEM52 (transmembrane protein 52)
- TRIML1 (tripartite motif family like 1)
- TRIML2 (tripartite motif family like 2)
- VAX2 (ventral anterior homeobox 2)
- WIF1 (Wnt inhibitory factor 1)
- ZFP42 (ZFP42 zinc finger protein)
- ZFP64 (ZFP64 zinc finger protein)
- ZMYND10 (zinc finger MYND-type containing 10)
